Organism: Escherichia coli K-12
Source: Gene Ontology annotations
Aspect: molecular function
Evidence codes: IBA biological aspect of ancestor; IDA direct assay; IEA electronic annotation; IMP mutant phenotype; IPI physical interaction; NAS non-traceable author statement

Genes annotated directly (35):
- acrR (DNA-binding transcriptional repressor AcrR): enables, IDA PMID:17644067; IBA
- araC (DNA-binding transcriptional dual regulator AraC): enables, IMP PMID:24272778; IBA
- arcA (DNA-binding transcriptional dual regulator ArcA): enables, IPI with RefSeq:NC_000913.3 PMID:24146625; IEA; IBA
- birA (DNA-binding transcriptional repressor/biotin-): enables, IMP PMID:10497026; IMP PMID:11124029
- csgD (DNA-binding transcriptional dual regulator CsgD): enables, IMP PMID:21421764; IPI with RefSeq:NC_007779.1 PMID:21421764
- cueR (DNA-binding transcriptional dual regulator CueR): enables, IPI with RefSeq:NC_000913.2 PMID:11136469
- cytR (CytR): enables, IDA PMID:7715459; IBA
- dgoR (DNA-binding transcriptional regulator DgoR): enables, IDA PMID:29728462
- fimZ (LuxR family transcriptional regulator FimZ): enables, IEA
- fis (DNA-binding transcriptional dual regulator Fis): enables, IPI with RefSeq:NC_019062.1 PMID:21778209
- fnr (DNA-binding transcriptional dual regulator FNR): enables, IPI with RefSeq:NC_000913.2 PMID:16199562; IPI with RefSeq:NC_000913.2 PMID:18227264; IMP PMID:18683632; IPI with RefSeq:NC_000913.2 PMID:19251855; 2 more
- fur (DNA-binding transcriptional dual regulator Fur): enables, IMP PMID:11466300; IPI with RefSeq:NC_011333.1 PMID:11466300; IPI with RefSeq:NC_000913.3 PMID:20015147; IPI with RefSeq:NC_000913.2 PMID:2644221; 1 more
- H-NS: enables, IPI with RefSeq:NC_000913.3 PMID:20015147; IPI with RefSeq:NC_000913.3 PMID:21708124; IBA
- hipA (serine/threonine-protein kinase toxin HipA): enables, IPI with RefSeq:NC_012892.2 PMID:8021189
- hipB (antitoxin/DNA-binding transcriptional repressor HipB): enables, IPI with RefSeq:NC_012892.2 PMID:8021189
- hypT (DNA-binding transcriptional dual regulator HypT): enables, IDA PMID:22223481; IBA
- ihfA (integration host factor subunit alpha): enables, IPI with RefSeq:NC_000913.2 PMID:17293415; IPI with RefSeq:NC_000913.2 PMID:8419352
- lexA (DNA-binding transcriptional repressor LexA): enables, IPI with RefSeq:NC_000913.2 PMID:10760155
- lrp (DNA-binding transcriptional dual regulator Lrp): enables, IMP PMID:10216857; IPI with RefSeq:NC_000913.2 PMID:10216857; IMP PMID:8144448; IPI with RefSeq:NC_000913.2 PMID:8144448
- malI (DNA-binding transcriptional repressor MalI): enables, IMP PMID:20141531; IBA
- mraZ (DNA-binding transcriptional repressor MraZ): enables, IDA PMID:24659771; IBA
- narL (DNA-binding transcriptional dual regulator NarL): enables, IPI with RefSeq:NC_000913.2 PMID:19251855; IEA; IBA
- nikR (DNA-binding transcriptional repressor NikR): enables, IMP PMID:10787413; IPI with RefSeq:NC_000913.3 PMID:10787413
- ompR (DNA-binding transcriptional dual regulator OmpR): enables, IDA PMID:10633113; IEA; IBA
- paaX (DNA-binding transcriptional repressor PaaX): enables, IDA PMID:10766858
- pdeL (DNA-binding transcriptional regulator/c-di-GMP phosphodiesterase PdeL): enables, IDA PMID:26553851
- phoP (DNA-binding transcriptional dual regulator PhoP): enables, IPI with RefSeq:NC_007779.1 PMID:12813061; IPI with RefSeq:NC_000913.2 PMID:15703297; IEA; IBA
- putA (fused DNA-binding transcriptional repressor/proline dehydrogenase/1-pyrroline-5-carboxylate dehydrogenase PutA): enables, IEA
- relB (antitoxin/DNA-binding transcriptional repressor RelB): enables, IMP PMID:19747491; IPI with RefSeq:NC_000913.2 PMID:19747491
- relE (mRNA interferase toxin RelE): enables, IMP PMID:19747491; IPI with RefSeq:NC_000913.2 PMID:19747491
- rpoN (RNA polymerase sigma factor RpoN): enables, IMP PMID:10792721; IPI with RefSeq:NC_002516.2 PMID:10792721; IBA; IEA
- sgrR (DNA-binding transcriptional dual regulator SgrR): enables, IDA PMID:17209026
- xynR (DNA-binding transcriptional repressor XynR): enables, IDA PMID:29087459
- ycjW (DNA-binding transcriptional repressor YcjW): enables, IDA PMID:31253770; IBA
- zur (DNA-binding transcriptional repressor Zur): enables, IPI with RefSeq:NC_000913.3 PMID:10816566; IBA

Genes annotated directly: enables, IEA; IBA (17):
- hprR (DNA-binding transcriptional dual regulator HprR)
- rcsB (DNA-binding transcriptional activator RcsB)
- baeR (DNA-binding transcriptional activator BaeR)
- bglJ (DNA-binding transcriptional regulator BglJ)
- rstA (DNA-binding transcriptional regulator RstA)
- uhpA (DNA-binding transcriptional activator UhpA)
- creB (DNA-binding transcriptional regulator CreB)
- qseB (DNA-binding transcriptional activator QseB)
- narP (DNA-binding transcriptional dual regulator NarP)
- cusR (DNA-binding transcriptional activator CusR)
- cpxR (DNA-binding transcriptional dual regulator CpxR)
- phoB (DNA-binding transcriptional dual regulator PhoB)
- basR (DNA-binding transcriptional dual regulator BasR)
- kdpE (DNA-binding transcriptional dual regulator KdpE)
- torR (DNA-binding transcriptional dual regulator TorR)
- yjjQ (DNA-binding transcriptional repressor YjjQ)
- uvrY (DNA-binding transcriptional activator UvrY)

Genes annotated directly: enables, IBA (63):
aaeR abgR adiY appY ascG bdcR betI btsR cadC cbl cecR chbR citR comR cra cysB ebgR envY frmR gadW gadX galR galS gntR idnR
ilvY lacI leuO melR metR ptrR punR purR pyrR rbsR rclR rcnR rhaR rhaS rpoD rpoS rssB rutR slmA stpA torT treR uidR xylR yafC
yahB ybcM ybeF ydeO ydiP yeeY yeiE yfiE yhaJ yidL yidZ yijO ypdC

Complexes and other annotated entities (5):
- H-NS complex, dimeric: enables, IPI PMID:11886561
- H-NS complex, tetrameric: enables, IPI PMID:11886561
- H-NS-Cnu transcription factor complex: enables, NAS PMID:15458420
- H-NS-Hha transcription factor complex: enables, NAS PMID:10778755
- modE transcription regulation complex: enables, IDA PMID:9044285

Further genes annotated to more specific terms (53):
ydjF, fadR, rspR, hyfR, ygeV, sgcR, dhaR, lldR, yciT, yqhC, ygbI, lgoR, pspF, yieP, fecI, atoC, rtcR, fliZ, glaR, uxuR, feaR, glnG, rpoH, eutR, mcbR,
oxyR, deoR, agaR, prpR, lsrR, soxS, dinJ, zntR, glrR, norR, pdhR, zraR, csqR, tyrR, fhlA, lrhA, tdcA, ulaR, modE, exuR, argR, srlR, fucR, nadR, glcC,
yjhU, higA, nanR

GO term: transcription cis-regulatory region binding
Binding to a specific sequence of DNA that is part of a regulatory region that controls transcription of that section of the DNA. The transcribed region might be described as a gene, cistron, or operon.
Identifier: GO:0000976
Synonyms: transcription regulatory region sequence-specific DNA binding
Parent terms: is a transcription regulatory region nucleic acid binding; is a sequence-specific double-stranded DNA binding
Child terms with annotated genes: cis-regulatory region sequence-specific DNA binding (60); core promoter sequence-specific DNA binding (9)
